# negative regulation of muscle organ development

Organism: Gallus gallus
Source: Gene Ontology annotations
Aspect: biological process
Evidence codes: IEA electronic annotation

Any process that stops, prevents, or reduces the frequency, rate or extent of muscle development.

Genes annotated directly (1):
- SFMBT1 (Scm like with four mbt domains 1): involved in, IEA

Further genes annotated to more specific terms (5):
SIRT2 HDAC4 TWIST1 FGF3 FGF8

Identifier: GO:0048635
Synonyms: down regulation of muscle development; down-regulation of muscle development; downregulation of muscle development
Parent terms: is a regulation of muscle organ development; is a negative regulation of developmental process; is a negative regulation of multicellular organismal process
Regulates: negatively regulates muscle organ development
Child terms with annotated genes: negative regulation of striated muscle tissue development (5)
